Relations of Homo sapiens ZNF180 in curated interaction databases, through Pathway Commons

ZNF180 interacts with CALR (IntAct/BioGRID) [PMID 30021884]; CARD10 (IntAct/BioGRID) [PMID 32296183]; CIB3 (IntAct/BioGRID) [PMID 32296183]; DMWD (IntAct) [PMID 32814053]; GRN (IntAct) [PMID 32814053]; HTT (IntAct) [PMID 32814053]; KIF1B (IntAct) [PMID 32814053]; KIFC3 (IntAct/BioGRID) [PMID 25416956, 32296183]; KRTAP10-7 (IntAct/BioGRID) [PMID 25416956]; NDEL1 (IntAct/BioGRID) [PMID 25416956, 31413325]; NEFL (IntAct) [PMID 32814053]; PEX1 (IntAct) [PMID 32814053]; PRPS1 (IntAct) [PMID 32814053]; RNF11 (IntAct) [PMID 32814053]; SPRED1 (IntAct) [PMID 32814053]; TRIM54 (IntAct/BioGRID) [PMID 31391242]; WFS1 (IntAct) [PMID 32814053].